Organism: Schizosaccharomyces pombe
Source: Gene Ontology annotations
Aspect: biological process
Evidence codes: IBA biological aspect of ancestor; IEA electronic annotation

Genes annotated directly (2):
- pnu1 (endodeoxyribonuclease Pnu1): involved in, IBA
- mus81 (Holliday junction resolvase subunit Mus81): involved in, IEA

GO term: DNA catabolic process
The cellular DNA metabolic process resulting in the breakdown of DNA, deoxyribonucleic acid, one of the two main types of nucleic acid, consisting of a long unbranched macromolecule formed from one or two strands of linked deoxyribonucleotides, the 3'-phosphate group of each constituent deoxyribonucleotide being joined in 3',5'-phosphodiester linkage to the 5'-hydroxyl group of the deoxyribose moiety of the next one.
Identifier: GO:0006308
Synonyms: DNA breakdown; DNA catabolism; DNA degradation
Parent terms: is a DNA metabolic process; is a nucleic acid catabolic process
